Organism: Homo sapiens
Source: ChEA3 tissue library, brain
Content: genes co-expressed with the factor in samples of this tissue

Co-expressed genes (300):
MIB1, CTNNB1, XPO1, TNPO1, SP3, CTNND1, USP9X, H2BC21, FAT1, EIF4B, RPS3A, ZMYM2, SF3B1, H3C8, ZBTB10, STAG1, PRKDC, HMGCS1, EEF1G, H2BC12, H2BC5, BIRC6, H3C10, ALMS1, TMED7,
PLCG2, SUCO, H3C2, PGAP1, MED13, EIF4G2, SESN3, SMCHD1, ARL5B, AFDN, H3C7, H2BC8, H3C13, H4C11, CEP170, H2BC11, PANK3, BMPR1A, KLHL24, H4C14, RP11-259P15.4, DDX17, H4C4, NUFIP2, IGFBPL1,
IPO7, LRP6, NONO, ACSS3, H2BC18, KDM1A, RBM12, H2BC10, PELI2, PTPRS, H4C2, H3C1, P4HA1, AC013267.1, SCYL2, G3BP1, ADGRL2, ROBO1, DDX6, PCDHAC1, NUP153, AFF4, NUP58, RBM27, H2AC8,
H4C5, MEX3C, RP11-550I24.3, H2BC17, NOTCH2, H2AC6, RPL39, LIFR, KDM5B, NCOA2, TAOK1, MEIOB, PPP6R3, TMPO, EIF4EBP2, GREB1L, TOP2B, RP3-520B18.1, H2BC9, RP11-351O1.4, H4C8, DHX15, H2AC7, BCHE, UGGT1,
PTAR1, IGF2BP3, ALG10B, CEP192, IGSF3, CANX, DCHS1, H2BC14, AHCTF1, CACHD1, H3C6, H3C15, H3C14, ZKSCAN8, H3C11, ATP13A3, HNRNPC, QKI, BTAF1, FBXO30, LBR, CEMIP2, ZC3H12C, WDFY1, RACGAP1,
STT3B, ZNF462, RLIM, PIKFYVE, TEAD1, PDE7A, XRCC5, GNB4, H4C13, EDNRB, RFX3, TRIM28, FZD3, FANCB, ZNF532, SLC4A7, HIPK3, TNKS2, CLIC4, GPC4, FNBP1L, H2BC13, RIMBP3C, ZNF460, CSDE1,
PRKCI, LRRN1, OCLN, MAPK8, KATNAL1, KDM6A, WAPL, H4C1, NRAS, EXOC5, UGGT2, MCL1, PTPRG, ID4, CGGBP1, HEY1, H2AC4, TM9SF3, AC006042.8, H2BC7, SYNE2, EIF3E, SLC16A9, NCOA4, TRA2B,
HNRNPL, BRWD3, TXLNGY, GFPT1, POLR2B, NUP205, CAND1, IPO5, ARID2, DNAJC19P5, RAD21, OGT, SEPTIN2, KDM3B, GTF2I, FZD7, CAPRIN1, VCAN, DLG5, NSD1, CCNG1, PELI1, MATR3, GSK3B, SRSF1,
RYK, MSH6, RALGAPA1P1, FGD4, NBAS, SACS, SIPA1L2, IVNS1ABP, ZNF638, ZNF117, CBX5, EPHA3, NES, SINHCAF, ZBED5, ZNF160, FADS2, WDR6, ACVR2B, ATM, UBR5, ERLIN2, TRIP12, PTK7, RIMKLB,
SEPTIN11, ZDBF2, HNRNPA0, SCAF8, ANKRD50, TMEM167A, ARL5A, NRIP1, KDM5A, IREB2, RBM15, MYEF2, EPB41L5, VANGL2, CCDC14, LRRN4, G3BP2, DDX3X, C5orf34, SLC35F5, HEATR1, FEM1B, GNA13, CPSF6, ARHGAP5,
BNIP3L, CHD7, AP1G1, ELOVL5, H2BC4, HNRNPU, HNRNPK, ERBIN, PCNX1, NAA30, HSPD1P5, H3C4, ZFP42, MRPL42, PHF6, STT3A, OSBPL8, ZBTB37, TJP1, JARID2, GDI2, ATF2, SIN3A, SFRP1, PPP1CC,
DDX39B, TENT2, RGMB, YAP1, DUSP10, MEST, EFNA2, ADAM10, NUP133, TMTC2, CPD, TENM3, NEK4, OSTCP8, PAXBP1, LLGL1, PCDHB13, RTTN, TUBB, PDS5A, AFAP1, GABPA, TMEM47, HNRNPLL, STAM2

Transcription factor: SMAD4 (SMAD family member 4)
